# TRIF-dependent toll-like receptor signaling pathway

Organism: Canis lupus familiaris
Source: Gene Ontology annotations
Aspect: biological process
Evidence codes: IBA biological aspect of ancestor; IEA electronic annotation

The series of molecular signals initiated by a ligand binding to a toll-like receptor where the TRIF adaptor mediates transduction of the signal. Toll-like receptors directly bind pattern motifs from a variety of microbial sources to initiate an innate immune response.

Genes annotated directly (4):
- TICAM2 (toll like receptor adaptor molecule 2): involved in, IEA; IBA
- IRF3 (interferon regulatory factor 3): involved in, IEA
- TICAM1 (TIR domain containing adaptor molecule 1): involved in, IEA; IBA
- TLR4 (toll like receptor 4): involved in, IEA

Identifier: GO:0035666
Synonyms: Toll/IL-1 receptor (TIR) domain-containing adaptor-dependent TLR signaling pathway; TRIF-dependent TLR signaling pathway; TRIF-dependent toll-like receptor signalling pathway
Parent terms: is a MyD88-independent toll-like receptor signaling pathway
